AZD1446
Homo sapiens, Probes & Drugs

Targets (6):
- CHRNA3 (cholinergic receptor nicotinic alpha 3 subunit): cellular pActivity 4.16
- CHRNA4 (cholinergic receptor nicotinic alpha 4 subunit): biochemical pActivity 7.55
- CHRNA7 (cholinergic receptor nicotinic alpha 7 subunit): biochemical pActivity 4.04; cellular pActivity 5.17
- CHRNB2 (cholinergic receptor nicotinic beta 2 subunit): agonist; biochemical pActivity 7.47; cellular pActivity 6.41; drug target
- CHRNB4 (cholinergic receptor nicotinic beta 4 subunit): cellular pActivity 4.16
- HTR3A (5-hydroxytryptamine receptor 3A): biochemical pActivity 6.16
